Organism: Homo sapiens
Source: DISEASES (Jensen lab), knowledge channel; confidence from 1 to 5

Genes annotated directly (1):
- ITPKC (inositol-trisphosphate 3-kinase C): confidence 5, MedlinePlus

Term: Kawasaki disease
A lymphadenitis characterized by swelling of cervical lymph nodes in infants and young children and inflammation of medium-sized blood vessels and that symptoms of fever, congestion of ocular conjunctivae, reddening of lips, reddening of oral cavity, protuberance of tongue papillae and edema of extremities.
Identifier: DOID:13378
Synonyms: acute febrile MCLS; acute febrile mucocutaneous lymph node syndrome; infantile polyarteritis; Kawasaki's disease; Kawasaki syndrome; KD
Parent terms: is a lymphadenitis; is a syndrome; is a vasculitis; is a vascular skin disease
